Organism: Arabidopsis thaliana
Source: miEAA, GO Annotations indirect mature

microRNAs (1):
ath-miR172b-3p

microRNA set: negative regulation of gene expression (GO:0010629)
